Organism: Homo sapiens
Source: miEAA, GO Annotations indirect mature

microRNAs (201):
hsa-let-7a-5p hsa-let-7b-5p hsa-let-7c-5p hsa-let-7d-5p hsa-let-7e-5p hsa-let-7f-5p hsa-let-7g-5p hsa-let-7i-5p hsa-miR-103a-2-5p hsa-miR-1200 hsa-miR-1224-3p hsa-miR-1227-3p hsa-miR-1228-3p hsa-miR-1236-3p hsa-miR-1238-5p hsa-miR-1248 hsa-miR-125a-3p hsa-miR-1260a hsa-miR-1260b hsa-miR-1269a hsa-miR-1269b hsa-miR-1297 hsa-miR-1304-3p hsa-miR-1306-5p hsa-miR-1827
hsa-miR-183-5p hsa-miR-188-3p hsa-miR-197-3p hsa-miR-1976 hsa-miR-202-3p hsa-miR-202-5p hsa-miR-2117 hsa-miR-2277-3p hsa-miR-24-3p hsa-miR-26a-5p hsa-miR-26b-3p hsa-miR-26b-5p hsa-miR-3074-5p hsa-miR-3119 hsa-miR-3127-3p hsa-miR-3140-5p hsa-miR-3156-3p hsa-miR-3160-3p hsa-miR-3173-3p hsa-miR-3183 hsa-miR-3187-3p hsa-miR-3192-3p hsa-miR-3202 hsa-miR-326 hsa-miR-330-5p
hsa-miR-335-5p hsa-miR-337-3p hsa-miR-342-3p hsa-miR-3613-3p hsa-miR-3664-3p hsa-miR-371a-5p hsa-miR-371b-5p hsa-miR-372-5p hsa-miR-373-5p hsa-miR-378a-5p hsa-miR-382-3p hsa-miR-383-3p hsa-miR-3912-3p hsa-miR-3927-5p hsa-miR-3929 hsa-miR-3934-5p hsa-miR-4252 hsa-miR-4273 hsa-miR-4279 hsa-miR-4284 hsa-miR-4292 hsa-miR-4293 hsa-miR-4301 hsa-miR-4308 hsa-miR-4324
hsa-miR-4427 hsa-miR-4428 hsa-miR-4433a-3p hsa-miR-4435 hsa-miR-4458 hsa-miR-4465 hsa-miR-4478 hsa-miR-4481 hsa-miR-4486 hsa-miR-4487 hsa-miR-4500 hsa-miR-4502 hsa-miR-4520-2-3p hsa-miR-4529-3p hsa-miR-4533 hsa-miR-4537 hsa-miR-4649-3p hsa-miR-4649-5p hsa-miR-4659a-3p hsa-miR-4659b-3p hsa-miR-4680-5p hsa-miR-4687-3p hsa-miR-4691-5p hsa-miR-4695-5p hsa-miR-4701-5p
hsa-miR-4716-5p hsa-miR-4722-3p hsa-miR-4722-5p hsa-miR-4723-3p hsa-miR-4745-5p hsa-miR-4755-3p hsa-miR-4757-5p hsa-miR-4758-5p hsa-miR-4762-3p hsa-miR-4768-3p hsa-miR-4768-5p hsa-miR-4772-3p hsa-miR-4778-3p hsa-miR-4781-3p hsa-miR-4786-5p hsa-miR-4793-3p hsa-miR-4804-3p hsa-miR-483-3p hsa-miR-485-5p hsa-miR-486-5p hsa-miR-498-5p hsa-miR-5009-5p hsa-miR-502-5p hsa-miR-505-3p hsa-miR-508-5p
hsa-miR-5088-3p hsa-miR-510-5p hsa-miR-511-5p hsa-miR-512-5p hsa-miR-514a-5p hsa-miR-516a-5p hsa-miR-5186 hsa-miR-532-3p hsa-miR-544b hsa-miR-548m hsa-miR-548s hsa-miR-550b-2-5p hsa-miR-551b-5p hsa-miR-558 hsa-miR-5692a hsa-miR-5693 hsa-miR-572 hsa-miR-588 hsa-miR-6079 hsa-miR-616-5p hsa-miR-627-3p hsa-miR-629-3p hsa-miR-640 hsa-miR-6512-3p hsa-miR-6515-3p
hsa-miR-661 hsa-miR-665 hsa-miR-6720-5p hsa-miR-6727-3p hsa-miR-6729-5p hsa-miR-6744-3p hsa-miR-6747-3p hsa-miR-6749-3p hsa-miR-6756-3p hsa-miR-6758-3p hsa-miR-6769b-3p hsa-miR-6777-3p hsa-miR-6778-3p hsa-miR-6780a-3p hsa-miR-6790-3p hsa-miR-6791-5p hsa-miR-6792-3p hsa-miR-6808-5p hsa-miR-6817-3p hsa-miR-6821-3p hsa-miR-6823-5p hsa-miR-6830-3p hsa-miR-6833-3p hsa-miR-6849-3p hsa-miR-6873-3p
hsa-miR-6875-3p hsa-miR-6878-3p hsa-miR-6881-3p hsa-miR-6884-5p hsa-miR-6890-3p hsa-miR-6891-5p hsa-miR-6893-5p hsa-miR-7110-3p hsa-miR-7111-3p hsa-miR-7113-3p hsa-miR-7152-5p hsa-miR-7156-5p hsa-miR-7160-5p hsa-miR-7162-3p hsa-miR-718 hsa-miR-764 hsa-miR-766-3p hsa-miR-7703 hsa-miR-7850-5p hsa-miR-7977 hsa-miR-8058 hsa-miR-9-5p hsa-miR-939-3p hsa-miR-940 hsa-miR-942-5p
hsa-miR-98-5p

microRNA set: complement receptor mediated signaling pathway (GO:0002430)
